Organism: Homo sapiens
Source: Harmonizome dataset GAD Gene-Disease Associations
Set type: disease
Association: gene-disease associations curated from genetic association studies
Measurement: genetic association by data aggregation from genome-wide association and other genetic association studies

Genes (13):
- TIMP2 (TIMP metallopeptidase inhibitor 2)
- CYP1B1 (cytochrome P450 family 1 subfamily B member 1)
- IL10 (interleukin 10)
- CYP2C19 (cytochrome P450 family 2 subfamily C member 19)
- MEGF10 (multiple EGF like domains 10)
- MMP2 (matrix metallopeptidase 2)
- HLA-B (major histocompatibility complex, class I, B)
- PGR (progesterone receptor)
- HLA-A (major histocompatibility complex, class I, A)
- PTPN22 (protein tyrosine phosphatase non-receptor type 22)
- VEGFA (vascular endothelial growth factor A)
- SERPINE1 (serpin family E member 1)
- ESR2 (estrogen receptor 2)

Gene set: endometriosis;
The growth of functional endometrial tissue in anatomic sites outside the uterine body. It most often occurs in the pelvic organs. (Experimental Factor Ontology, EFO_0001065)
